abnormal cochlear nerve morphology
Mus musculus, Mouse Genome Informatics, Mammalian Phenotype annotations of single-gene genotypes

any structural anomaly in the part of the vestibulocochlear nerve [CN VIII] peripheral to the cochlear root; composed of the central nerve processes of the bipolar neurons of the spiral ganglion, which have their peripheral processes on the four rows of neuroepithelial cells (hair cells) of the spiral organ

Identifier: MP:0004716
Synonyms: abnormal auditory nerve morphology; abnormal cochlear part of vestibulocochlear nerve morphology; abnormal inferior part of vestibulocochlear nerve morphology; abnormal nervus cochlearis morphology; abnormal pars cochlearis nervi vestibulocochlearis morphology
Parent terms: is a abnormal vestibulocochlear nerve morphology
Child terms with annotated genes: absent cochlear nerve (2)

Genes whose perturbation gives this phenotype (13):
- Cacna1d (calcium channel, voltage-dependent, L type, alpha 1D subunit): Cacna1d<tm1Jst>/Cacna1d<tm1Jst> PMID:12890513
- Igf1 (insulin-like growth factor 1): Igf1<tm1Arge>/Igf1<tm1Arge> PMID:11567053
- Gy (gyro deletion region): Gy/Y PMID:3460077
- Sptbn5 (spectrin beta, non-erythrocytic 5): Sptbn5<tm1.1Dsna>/Sptbn5<tm1.1Dsna> PMID:35864018
- Adgrg6 (adhesion G protein-coupled receptor G6): Adgrg6<tm1Lex>/Adgrg6<tm1Lex> PMID:21613327
- Gabrb3 (GABRB3, gamma-aminobutyric acid type A receptor subunit beta 3): Gabrb3<tm1Geh>/Gabrb3<tm1Geh> PMID:17021187
- Atp2b2 (ATPase, Ca++ transporting, plasma membrane 2): Atp2b2<tm1Ges>/Atp2b2<tm1Ges> PMID:9668038
- Clrn1 (clarin 1): Clrn1<tm1.2Ugpa>/Clrn1<tm1.2Ugpa> PMID:29985171
- Kcnj10 (potassium inwardly-rectifying channel, subfamily J, member 10): Kcnj10<tm1Lst>/Kcnj10<tm1Lst> PMID:12618319
- Otof (otoferlin): Otof<deaf5Jcs>/Otof<deaf5Jcs> PMID:25253474
- Lama2 (laminin, alpha 2): Lama2<dy>/Lama2<dy> PMID:12126936
- Ntrk3 (neurotrophic tyrosine kinase, receptor, type 3): Ntrk3<tm1Kln>/Ntrk3<tm1Kln> PMID:11877382
- Sod1 (superoxide dismutase 1, soluble): Sod1<tm1Cep>/Sod1<tm1Cep> PMID:10464373

Further genes annotated to more specific terms (2):
- Hoxa1 (homeobox A1)
- Pax2 (paired box 2)
